Disease: autosomal dominant intellectual developmental disorder 58
Species: Rattus norvegicus
Database: Rat Genome Database disease ontology annotations
Description: An autosomal dominant intellectual developmental disorder that has material basis in heterozygous mutation in the SET gene on chromosome 9q34.
Identifier: DOID:0061032
Synonyms: Autosomal Dominant Mental Retardation 58; INTELLECTUAL DISABILITY, AUTOSOMAL DOMINANT 58; MRD58
Parent terms: is a autosomal dominant intellectual developmental disorder
Evidence codes: ISO sequence orthology

Genes annotated directly (1):
- Set (Set nuclear proto-oncogene): ISO from OMIM; ISO from ClinVar PMID:25356899
